Organism: Homo sapiens
Source: miEAA, NPInter mature

microRNAs (13):
- hsa-miR-129-2-3p
- hsa-miR-129-5p
- hsa-miR-135b-5p
- hsa-miR-155-3p
- hsa-miR-181b-3p
- hsa-miR-323a-3p
- hsa-miR-365a-3p
- hsa-miR-365b-3p
- hsa-miR-4262
- hsa-miR-433-3p
- hsa-miR-495-3p
- hsa-miR-543
- hsa-miR-5688

microRNA set: NONHSAG039880
